Autoimmune Inner Ear disease
Homo sapiens, Enrichr library Rare Diseases AutoRIF Gene Lists

Set type: genes associated with a disease
Resource: https://amp.pharm.mssm.edu/geneshot/

Genes (92):
- CIC (capicua transcriptional repressor)
- MPO (myeloperoxidase)
- TLE5 (TLE family member 5, transcriptional modulator)
- PRL (prolactin)
- SACS (sacsin molecular chaperone)
- IK (IK cytokine)
- ICAM1 (intercellular adhesion molecule 1)
- PALM (paralemmin)
- NF1 (neurofibromin 1)
- CTLA4 (cytotoxic T-lymphocyte associated protein 4)
- HLA-C (major histocompatibility complex, class I, C)
- IL10 (interleukin 10)
- ERG (ETS transcription factor ERG)
- SLC44A1 (solute carrier family 44 member 1)
- CD27 (CD27 molecule)
- PML (PML nuclear body scaffold)
- MLANA (melan-A)
- BAX (BCL2 associated X, apoptosis regulator)
- HMOX1 (heme oxygenase 1)
- MSC (musculin)
- NMS (neuromedin S)
- NLRP1 (NLR family pyrin domain containing 1)
- BOK (BCL2 family apoptosis regulator BOK)
- MARCO (macrophage receptor with collagenous structure)
- TG (thyroglobulin)
- GPI (glucose-6-phosphate isomerase)
- TNFAIP3 (TNF alpha induced protein 3)
- FAS (Fas cell surface death receptor)
- UBA3 (ubiquitin like modifier activating enzyme 3)
- IL17C (interleukin 17C)
- TECTB (tectorin beta)
- TLR10 (toll like receptor 10)
- POLE (DNA polymerase epsilon, catalytic subunit)
- CBLIF (cobalamin binding intrinsic factor)
- RO60 (Ro60, Y RNA binding protein)
- MAGEA3 (MAGE family member A3)
- OAT (ornithine aminotransferase)
- KMT2D (lysine methyltransferase 2D)
- GFAP (glial fibrillary acidic protein)
- TPO (thyroid peroxidase)
- AIRE (autoimmune regulator)
- SLC26A4 (solute carrier family 26 member 4)
- HLA-B (major histocompatibility complex, class I, B)
- CIITA (class II major histocompatibility complex transactivator)
- TLR9 (toll like receptor 9)
- SLC44A2 (solute carrier family 44 member 2 (CTL2 blood group))
- HSPA1A (heat shock protein family A (Hsp70) member 1A)
- AICDA (activation induced cytidine deaminase)
- PTPN22 (protein tyrosine phosphatase non-receptor type 22)
- GAL (galanin and GMAP prepropeptide)
- HLA-A (major histocompatibility complex, class I, A)
- COCH (cochlin)
- KL (klotho)
- FGF2 (fibroblast growth factor 2)
- SSB (small RNA binding exonuclease protection factor La)
- PTPRJ (protein tyrosine phosphatase receptor type J)
- INHA (inhibin subunit alpha)
- TNFRSF13B (TNF receptor superfamily member 13B)
- LAD1 (ladinin 1)
- NAIP (NLR family apoptosis inhibitory protein)
- HLA-DRB3 (major histocompatibility complex, class II, DR beta 3)
- MTHFR (methylenetetrahydrofolate reductase)
- FCGR2A (Fc gamma receptor IIa)
- HLA-DRB1 (major histocompatibility complex, class II, DR beta 1)
- TNF (tumor necrosis factor)
- CRP (C-reactive protein)
- ABR (ABR activator of RhoGEF and GTPase)
- MPZ (myelin protein zero)
- C3 (complement C3)
- SAG (S-antigen visual arrestin)
- KDM6A (lysine demethylase 6A)
- CD14 (CD14 molecule)
- IFNG (interferon gamma)
- CASR (calcium sensing receptor)
- FOXP3 (forkhead box P3)
- REN (renin)
- TNIP1 (TNFAIP3 interacting protein 1)
- BCL2 (BCL2 apoptosis regulator)
- TNFRSF12A (TNF receptor superfamily member 12A)
- MMUT (methylmalonyl-CoA mutase)
- HAND1 (heart and neural crest derivatives expressed 1)
- CD163 (CD163 molecule)
- FCGR3A (Fc gamma receptor IIIa)
- IL1R2 (interleukin 1 receptor type 2)
- MIF (macrophage migration inhibitory factor)
- NFKB1 (nuclear factor kappa B subunit 1)
- BAD (BCL2 associated agonist of cell death)
- TEK (TEK receptor tyrosine kinase)
- HP (haptoglobin)
- REL (REL proto-oncogene, NF-kB subunit)
- ACE (angiotensin I converting enzyme)
- CD4 (CD4 molecule)
